microRNA set: GO0050909 sensory perception of taste
Species: Rattus norvegicus
Database: miEAA, miRWalk GO mature

microRNAs (1):
rno-miR-290
